PMC7049906-mmc12.xlsx-DEG IFNb-Down-regulated Genes
Homo sapiens, Enrichr library Rummagene signatures

Study: PMC7049906
Set type: gene sets mined from supplementary tables of open-access papers
Resource: https://rummagene.com/

Labelled down (11):
FCHSD1, PPP1R12C, CCNL2, DDIT3, ERO1B, PPP1R3E, OBI1, TAF13, PRPF39, SNRNP70, PGGHG
